Organism: Drosophila melanogaster
Source: Gene Ontology annotations
Aspect: molecular function
Evidence codes: IBA biological aspect of ancestor; IDA direct assay; IEA electronic annotation

Genes annotated directly (2):
- Pcyt1: enables, IDA PMID:18922025; IEA; IBA
- Pcyt2: enables, IDA PMID:15238222; IEA; IBA

GO term: choline-phosphate cytidylyltransferase activity
Catalysis of the reaction: CTP + choline phosphate = diphosphate + CDP-choline.
Identifier: GO:0004105
Synonyms: CTP:choline-phosphate cytidylyltransferase activity
Parent terms: is a cytidylyltransferase activity
